# Primary gastrointestinal melanoma

Organism: Homo sapiens
Source: Enrichr library Rare Diseases GeneRIF ARCHS4 Predictions
Set type: genes associated with a disease
Resource: https://www.ncbi.nlm.nih.gov/gene/about-generif

Genes (200):
AFF4, PDGFRB, RAD23B, MMP2, CTDSP2, RAB5B, IL13RA1, COL16A1, COL1A1, DVL3, LMNA, MYO1C, MAPKAPK2, ATP2B4, CTNNA1, TGFBR2, GANAB, SH3BP4, MXRA5, PARVA, KIRREL1, LOXL1, EMILIN1, SCARF2, SERPINH1,
FBLN2, EVC, ANKRD52, HEG1, EPAS1, FAM120A, ITGB5, TLN1, CNOT12, FRMD6, SH3PXD2A, ZDHHC5, TMEM63B, PLOD1, MBTPS1, FKBP10, CLMP, RCN3, HDLBP, ECE1, SUPT6H, TIMP2, TRAM1, IL1R1, TRIO,
ANGPTL2, NOTCH2, ESYT2, IGFBP4, COL6A3, TGOLN2, ARHGEF11, COL5A1, FBN1, PIEZO1, ARCN1, FBLN5, PXDC1, LAMB1, ACTN1, SLC12A4, GALNT2, TMEM214, GPR107, AC090094.1, CCDC80, GNS, TMEM127, NBL1, ADAM9,
APLP2, MOGS, STC2, EXT1, THBS2, ZDHHC7, ARHGAP35, PTK7, SDC4, SEC16A, CCND1, NFE2L1, LRP1, IL6ST, ITGB1, PLXNB2, NUCB1, MYH9, EHD2, RAB11FIP5, CHPF2, SEC24D, POFUT2, P4HB, PRRX1,
CTNND1, CKAP4, GNG12, COL6A2, CDH11, BDKRB2, CAPNS1, H6PD, LAMC1, CRTAP, NOMO1, LRP10, SHC1, ADGRA2, ARHGEF17, GAS6, TNS3, CDC42BPB, LOX, SLC39A7, CD81, SNX9, SNX33, COPG1, WDR1,
ACTN4, ISY1-RAB43, MYOF, CREB3L2, SEC61A1, INPPL1, TBC1D2B, LOXL2, BLTP2, C1S, EFEMP2, COL12A1, ERGIC1, CUEDC1, ABHD2, FN1, TM9SF3, NDST1, COL3A1, PCOLCE, NIBAN2, LAMA4, CALU, AKT1, CLIC4,
JCAD, TBC1D9B, CD151, KDELR2, CDC50A, FLNA, CYFIP1, SELENON, LAMB2, BCL9L, MRGPRF, CREB3L1, TAOK2, C1R, LTBP2, UBE2Z, PXDN, FKBP9, FNDC3B, MRC2, COL6A1, NID1, TRIP12, NUMA1, CAPN2,
MMP14, NID2, CAST, FSTL1, CPD, TPM4, NHSL3, SDF4, DDR2, RHBDF1, ABCC1, TRAM2, NAGLU, LASP1, CD248, PCDHGB5, ABL1, VASN, ADAMTS2, SH3PXD2B, LAMP1, SURF4, IGF2R, RRBP1, MXRA8
